Disease: neovascular glaucoma
Species: Rattus norvegicus
Database: Rat Genome Database disease ontology annotations
Description: A glaucoma characterized by narrowing of the anterior chamber angle secondary to neovascularization along the iris and iridocorneal angle such that the aqueous fluid outflow is blocked and intraocular pressure becomes inappropriately elevated leading to optic nerve damage and visual field loss. Neovascular glaucoma has symptom progressive peripheral vision loss, decreased vision, and pain, redness, and headache in acute cases. Neovascular glaucoma can be related to abnormal angiogenesis with ischemic retinal diseases, inflammation, diabetes mellitus, intraocular malignancy, and autoimmune diseases.
Identifier: DOID:1687
Synonyms: neovascular glaucomas; secondary angle-closure glaucoma with rubeosis
Parent terms: is a glaucoma
Evidence codes: ISO sequence orthology

Genes annotated directly (3):
- Edn1 (endothelin 1): ISO PMID:20373895
- Il6 (interleukin 6): disease progression, ISO PMID:10509659
- Vegfa (vascular endothelial growth factor A): ISO PMID:9852717
